microRNA set: OPCML
Species: Homo sapiens
Database: miEAA, miRTarBase mature

microRNAs (9):
hsa-miR-297 hsa-miR-4307 hsa-miR-5011-5p hsa-miR-675-3p hsa-miR-3149 hsa-miR-3924 hsa-miR-190a-3p hsa-miR-567 hsa-miR-8068
